GO term: regulation of synaptic vesicle endocytosis
Species: Sus scrofa
Database: Gene Ontology annotations
Description: Any process that modulates the frequency, rate or extent of synaptic vesicle endocytosis.
Identifier: GO:1900242
Parent terms: is a regulation of endocytosis; is a regulation of synaptic vesicle recycling
Regulates: regulates synaptic vesicle endocytosis
Child terms with annotated genes: positive regulation of synaptic vesicle endocytosis (1)
Aspect: biological process
Evidence codes: IBA biological aspect of ancestor; IEA electronic annotation

Genes annotated directly (1):
- LRRK2 (leucine rich repeat kinase 2): involved in, IBA; IEA

Genes annotated directly: involved in, IEA (4):
PPP3CB DGKQ ACTG1 ACTB

Further genes annotated to more specific terms (1):
NLGN1
